RHOXF1 (Rhox homeobox family member 1)
Homo sapiens, DoRothEA, low-confidence levels D and E

Confidence scale: A (highest, curated) to E (lowest, predicted from motifs or co-expression)

Confidence E, positive mode of regulation (412):
ABAT ABCC1 ABHD17A ABI1 ACADVL ACE2 ACOX3 ACSM2A ADAMTSL5 AGER AKAP6 ALDH4A1 ALOXE3 ANKRD13B AP1G2 APBA2 APC2 APOBEC3D APOBEC3F APOBEC3G APOLD1 APRG1 ARHGAP21 ARHGEF10L ARHGEF18
ARHGEF40 ARSH ATAT1 ATP10A ATP13A2 ATP2B2 ATP5F1C ATP8B3 AVP BAMBI BCL2L1 BCL2L2 BLMH BMAL1 BORCS8-MEF2B BPIFA2 BPIFB1 BPY2 BRCA2 BRD2 BRPF3 BSG C1orf94 CA9 CABLES1
CACNA1H CACNB1 CAPZB CASC3 CCAR2 CCDC117 CCIN CCL4L2 CCL5 CD2BP2 CDHR5 CDK8 CEBPZ CEND1 CETN1 CHLSN CHRFAM7A CIAO3 CIITA CIMIP4 CLCNKA CLEC4C CLUH CNTROB COL28A1
COL8A2 CPNE1 CREB3 CRELD1 CRTAP CRYBA4 CSF2RA CYP2R1 CYP4F3 CYRIA DAGLB DAXX DCAF10 DCDC2B DCLRE1C DCTN5 DDX11 DDX47 DEFA5 DENND1C DENND5B DLG4 DLGAP1 DMD DNAAF9
DNASE2 DNM2 DNMT3B DOP1B DPY19L3 DSCR4 DTNB E2F8 EBF2 EDDM3A EDDM3B EIF2AK2 EIF2AK4 EIF3D ELAVL3 EPC1 EPDR1 EPN2 ERBB2 ERG ESCO2 EVC FAM107B FAM110D FAM174C
FAM221A FBLIM1 FBXL19 FBXO44 FCHO1 FFAR1 FGR FLOT2 FLT3 FOXG1 FREM1 GABBR1 GADD45B GAL3ST1 GALNT14 GALNT15 GAS2 GAS2L1 GGCT GLYR1 GNB1L GORASP1 GRAMD1A GRAP2 GSTT2
GTF2F1 GUCD1 H6PD HAUS3 HDHD5 HEATR5B HECTD1 HES7 HLA-DQB1 HMG20B HMGB1 HOMEZ HRH1 HSD17B8 HSPA13 HYCC1 IL10RB IL11RA IL17RC INCA1 INPP5J IPO4 IQSEC1 ITPRID1 JAG1
KAZN KCNS3 KIAA1671 KIDINS220 KIF17 KIF1B KIF3C KLHL29 KRTAP19-1 LAMA3 LAP3 LARGE1 LARP4B LEMD2 LGALS14 LINGO2 LMBRD2 LPAR2 LRPAP1 LRRC3B LSM14A LST1 LY6G6D LY86 LZTS1
LZTS3 MACF1 MAP2K3 MAPRE3 MED10 METTL15 METTL22 MEX3D MIB2 MICA MID1 MIEF2 MISP MKNK2 MLF2 MLLT6 MMEL1 MOB3B MORN2 MRFAP1 MRM3 MRPS25 MTFP1 MTMR10 MYH8
MYL11 MYO15A MYOM3 NBL1 NCBP3 NCOR1 NDUFAF7 NECAP1 NEURL4 NF2 NFATC2IP NFE2L3 NKAIN1 NLRC3 NLRP6 NME4 NOP2 NPR2 NR0B2 NRM NRSN2 NSD2 NUCB2 NUPR1 OR10A6
OR11A1 OR3A2 OR3A3 OR4K14 OR6S1 OTOG PAF1 PALM PAM16 PAX1 PAX9 PBK PDGFB PDHA1 PHLDA2 PHYHIP PISD PITPNM3 PKP3 PLA2G2D PLBD1 PLEKHG5 POLN PPP1R1B PPP1R3B
PRMT8 PROSER3 PRP4K PRR14 PRSS22 PRSS3 PTRHD1 RAB8A RAI14 RALGAPB RANBP6 RAP1GAP RASAL3 RAVER1 RBBP6 RBM39 RETN RGL2 RHPN2 RIN2 RING1 RNF167 RPL10A RPN2 RPS6KA1
RPS6KA3 RRP8 RSPH10B RSPO4 RSU1 RTCB RTL10 RXRB S100PBP SAMD11 SAMHD1 SARM1 SDF2L1 SEC14L2 SERGEF SETD5 SEZ6L2 SGF29 SHBG SHFL SLC15A5 SLC17A3 SLC2A3 SLC39A2 SLC39A7
SLC45A1 SLC47A2 SLC49A3 SLC5A4 SLC9A1 SMARCB1 SNRPD3 SNTG2 SNURF SON SOX15 SOX6 SPAG11B SPATA31G1 SPEF2 SPINT2 SPMAP2 SPRED3 SSUH2 STAC STPG1 SUPT20H SUPT5H SYNE4 SYNRG
TADA2A TAS2R8 TBC1D3H TEFM TEKT1 TEKTIP1 TESK1 TGM2 TICAM1 TLCD2 TMEM106B TMEM205 TMEM230 TMEM236 TNFRSF18 TOX4 TP73 TPO TRAF4 TRAP1 TRIM3 TRIOBP TRMT1 TRMT9B TRPV3
TTC21A TTLL9 TUB TUBB2A TULP1 TUSC1 TXNRD2 UBE2J2 UMOD UNC13A USF2 USHBP1 UTY VARS2 VMAC VPS13D WDR70 WHR1 WIPI2 WRAP53 WT1 XPC YPEL3 ZCCHC7 ZKSCAN4
ZMYND11 ZNF219 ZNF384 ZNF442 ZNF557 ZNF558 ZNF593 ZNF668 ZNF726 ZNF823 ZNF843 ZPBP2
